Organism: Homo sapiens
Source: Harmonizome dataset GeneRIF Biological Term Annotations
Set type: biological term
Association: gene-biological term associations from literature-supported statements describing functions of genes
Measurement: association by literature curation

Genes (8):
IFNG, HLA-DRB4, IL10, TNF, SLC11A1, MICA, MICB, MRC1

Gene list: paucibacillary
